Cell type: T helper(Th) cell, Lymph
Species: Homo sapiens
Database: CellMarker 2.0
Papers: Th17 reprogramming of T cells in systemic juvenile idiopathic arthritis. JCI insight 2020 (PMID 32213704)
Tissue: Lymph
Condition: normal

Marker genes (2):
- CCR6 (C-C motif chemokine receptor 6): experiment (PMID 32213704)
- KLRB1 (killer cell lectin like receptor B1): reported as CD161; experiment (PMID 32213704)
